Organism: Macaca mulatta
Source: Gene Ontology annotations
Aspect: molecular function
Evidence codes: IBA biological aspect of ancestor; IEA electronic annotation

Genes annotated directly (1):
- TGS1: enables, IBA; IEA

GO term: RNA cap trimethylguanosine synthase activity
Catalysis of two successive methyl transfer reactions from AdoMet to the N-2 atom of guanosine, thereby converting 7-methylguanosine in an RNA cap to 2,2,7 trimethylguanosine.
Identifier: GO:0071164
Synonyms: cap hypermethylase activity; RNA trimethylguanosine synthase activity
Parent terms: is a RNA methyltransferase activity; is a S-adenosylmethionine-dependent methyltransferase activity
